TG(20:5(5Z,8Z,11Z,14Z,17Z)/18:1(11Z)/22:6(4Z,7Z,10Z,13Z,16Z,19Z))
Homo sapiens, Harmonizome dataset HMDB Metabolites of Enzymes

Link: http://www.hmdb.ca/metabolites/HMDB55723
Set type: metabolite
Association: protein-metabolite associations by manual literature curation
Measurement: association by literature curation

Genes (34):
- MGLL (monoglyceride lipase)
- DGAT2 (diacylglycerol O-acyltransferase 2)
- APOC3 (apolipoprotein C3)
- LIPC (lipase C, hepatic type)
- CPT2 (carnitine palmitoyltransferase 2)
- APOA1 (apolipoprotein A1)
- LIPF (lipase F, gastric type)
- APOB (apolipoprotein B)
- LPL (lipoprotein lipase)
- SLC27A1 (solute carrier family 27 member 1)
- PNLIP (pancreatic lipase)
- APOA5 (apolipoprotein A5)
- LIPG (lipase G, endothelial type)
- CETP (cholesteryl ester transfer protein)
- MOGAT3 (monoacylglycerol O-acyltransferase 3)
- PLB1 (phospholipase B1)
- PNPLA3 (patatin like domain 3, 1-acylglycerol-3-phosphate O-acyltransferase)
- CPT1B (carnitine palmitoyltransferase 1B)
- DGAT1 (diacylglycerol O-acyltransferase 1)
- CES1 (carboxylesterase 1)
- MOGAT1 (monoacylglycerol O-acyltransferase 1)
- PNLIPRP1 (pancreatic lipase related protein 1)
- APOE (apolipoprotein E)
- MTTP (microsomal triglyceride transfer protein)
- LIPA (lipase A, lysosomal acid type)
- LIPE (lipase E, hormone sensitive type)
- CPT1A (carnitine palmitoyltransferase 1A)
- CEL (carboxyl ester lipase)
- APOA4 (apolipoprotein A4)
- P4HB (prolyl 4-hydroxylase subunit beta)
- PNLIPRP2 (pancreatic lipase related protein 2 (gene/pseudogene))
- MOGAT2 (monoacylglycerol O-acyltransferase 2)
- CD36 (CD36 molecule (CD36 blood group))
- PNPLA4 (patatin like domain 4, phospholipase and triacylglycerol lipase)
